TSR2
Homo sapiens, miEAA, NPInter mature

microRNAs (17):
hsa-miR-1296-5p hsa-miR-1324 hsa-miR-186-3p hsa-miR-296-3p hsa-miR-3120-3p hsa-miR-3125 hsa-miR-3175 hsa-miR-363-3p hsa-miR-373-3p hsa-miR-4286 hsa-miR-455-3p hsa-miR-545-3p hsa-miR-548d-3p hsa-miR-549a-3p hsa-miR-582-3p hsa-miR-616-3p hsa-miR-922
